Set: MP_ABNORMAL_MUSCLE_PHYSIOLOGY
Species: Mus musculus
Database: MSigDB 2026.2.Mm, Mammalian Phenotype Ontology
Description: any functional anomaly of the muscle, not due to an anatomical defect
Exact source: MP:0002106

Members (1005):
2310039L15Rik, 2310065F04Rik, 2500002B13Rik, 3425401B19Rik, 4933430I17Rik, A1cf, Aars1, Abca1, Abca5, Abcb11, Abcc9, Abcg5, Abcg8, Abhd12, Abhd15, Abhd6, Abi3bp, Abitram, Abl1, Acacb, Acadm, Acadvl, Acan, Ace2, Ache,
Acot12, Acp1, Acta1, Acta2, Actc1, Actc1dt, Actmap, Actn2, Actn3, Acvrl1, Ada, Adam17, Adam7, Adamtsl2, Adck2, Adcy6, Adgrg7, Adipoq, Adm, Adra1a, Adra1b, Adra1d, Adra2b, Aebp2, Afg3l2,
Ager, Agl, Agrn, Agtr2, Agxt2, Ahcy, Aifm1, Ak1, Akap12, Akap13, Akt2, Aldh2, Aldh5a1, Alpk3, Angel2, Ank1, Ank2, Ano5, Anpep, Anxa11, Anxa6, Ap4e1, Apex1, Apln, Aplnr,
Apobec2, Apoe, App, Appl1, Aqp1, Ar, Arfgef3, Arhgap18, Arhgap26, Arhgap42, Arhgef12, Arhgef3, Arhgef9, Arid1b, Arid2, Ark2n, Arrb1, Arsb, Arx, Asah1, Asb7, Asic2, Asl, Asnsd1, Aspa,
Asph, Asxl3, Atcay, Ate1, Atp1a1, Atp1a2, Atp1a3, Atp2a1, Atp2a2, Atp2a3, Atp2b1, Atp2b4, Atp5if1, Atp7a, Atp7b, Atpaf1, Atrn, Atxn7, Avpi1, Avpr1a, Awat2, Babam1, Bace1, Bach1, Bag3,
Bag5, Baiap2l2, Barx2, Bcar1, Bcl2l13, Bex1, Bin1, Bmal1, Bmp10, Bmpr2, Bnip3, Braf, Bsn, Btd, C1qtnf9, C2cd5, Cacna1a, Cacna1c, Cacna1d, Cacna1h, Cacna1s, Cacna2d1, Cacna2d2, Cacnb1, Cacnb3,
Cacnb4, Cacng1, Calb1, Calcrl, Calm1, Calm2, Calr, Camkmt, Cap2, Capn6, Car3, Casp3, Casp8, Casq1, Casq2, Casz1, Cav1, Cav2, Cav3, Cavin1, Cbl, Cbs, Ccl2, Ccn3, Ccr10,
Ccr2, Ccs, Cd163, Cd36, Cd44, Cd59a, Cdc26, Cdc42, Cdk5rap1, Cdkn1b, Ceacam2, Cebpa, Cebpb, Cert1, Cfh, Cfl2, Chchd10, Chd2, Chd4, Chd7, Chkb, Chn1, Chrd, Chrm2, Chrm3,
Chrm4, Chrm5, Chrne, Chrng, Cirbil, Cisd2, Cisd3, Cit, Ckm, Clcn1, Cldn12, Clec9a, Clip3, Clmp, Clp1, Clpp, Cltrn, Clu, Cmtm3, Cmya5, Cnot3, Cnp, Cntf, Cntnap1, Col12a1,
Col13a1, Col14a1, Col15a1, Col19a1, Col1a1, Col1a2, Col3a1, Col4a1, Col5a3, Col6a1, Col6a3, Comp, Coq6, Coq9, Corin, Cox14, Cox7a1, Cpe, Cpt1c, Creb1, Creg1, Crem, Crhr2, Crim1, Crk,
Crtc3, Cryab, Csnk1g2, Csrp2, Csrp3, Cstb, Cth, Ctnna3, Ctsl, Cul3, Cx3cr1, Cxadr, Cxcr4, Cyp19a1, Cyp2j5, D830005E20Rik, Daam1, Dag1, Dcaf6, Ddah1, Ddr2, Degs1, Des, Dguok, Dhfr,
Dhtkd1, Dkk1, Dlg1, Dlx2, Dmd, Dmpk, Dnajb4, Dnajc11, Dnajc15, Dnajc5, Dnm1l, Dnm2, Dock1, Dok7, Dsc2, Dscam, Dsg2, Dst, Dtna, Dusp1, Dusp14, Dusp6, Dusp8, Dync1h1, Dysf,
Ece1, Ecsit, Ednrb, Efemp2, Efhc1, Efna1, Eftud2, Egfr, Egln2, Eif3f, Eif4ebp1, Eif4h, Elmo2, Elp2, Elp6, Emd, Eml1, Eng, Enho, Entpd1, Ep300, Epm2a, Epo, Epor, Ercc1,
Ergic2, Ergic3, Erp44, Esr1, Esr2, Esrrg, Ethe1, F3, Fabp3, Fam120b, Fbln5, Fbn2, Fbxo10, Fbxw5, Fendrr, Fgf16, Fgf2, Fgf6, Fgf9, Fhl1, Fhod3, Fig4, Fkbp1a, Fkbp1b, Fkrp,
Fmc1, Fmod, Fnip1, Foxe3, Foxj3, Foxk1, Foxk2, Foxm1, Fst, Fxyd1, Fzd8, Gaa, Gab1, Gabra1, Gabrb3, Gabrg2, Gad2, Galc, Galnt1, Gan, Gars1, Gas2l3, Gas7, Gata4, Gata5,
Gatm, Gbe1, Gdnf, Gfra1, Gfra2, Gipc1, Gja1, Gja5, Gjc1, Gjd4, Gla, Glra1, Glrb, Glrx3, Gm45670, Gmppa, Gnao1, Gnas, Gng5, Gnptab, Gpld1, Gpsm1, Grem2, Grid2, Grk2,
Grk5, Grm1, Gt(ROSA)26Sor, Gucy1a1, Gucy1b1, Gyg1, Gys1, H6pd, Hadha, Hadhb, Hand2, Hbegf, Hcn1, Hcn3, Hcn4, Hcrt, Hcrtr2, Hdac2, Hdnr, Hectd3, Hexb, Hexim1, Hey2, Hgs, Hhipl1,
Hilpda, Hipk2, Hmox1, Hmox2, Hmx3, Hnrnpa1, Hopx, Hottip, Hoxa1, Hoxc8, Hprt1, Hrc, Hsd11b1, Hspb7, Hspb8, Hspg2, Htr2b, Htr2c, Htra2, Hydin, Icam1, Ido1, Idua, Ier3, Ifng,
Ifrd1, Igf1, Igf2, Ighmbp2, Il10, Il18, Il6, Il6st, Inpp4a, Inpp5f, Inpp5k, Ins2, Irag1, Irs1, Irs2, Irx4, Itga7, Itgb3, Itpr1, Ivns1abp, Izumo2, Jarid2, Jph1, Jsrp1, Jup,
Kansl1, Kbtbd13, Kcna1, Kcna3, Kcna5, Kcnc2, Kcne1, Kcne4, Kcne5, Kcng2, Kcnh2, Kcnip2, Kcnj11, Kcnj2, Kcnj3, Kcnj6, Kcnj8, Kcnk6, Kcnma1, Kcnmb1, Kcnn4, Kcnq1, Kcnv1, Kdm3a, Kdm6a,
Kif1b, Kif26a, Kit, Klf15, Klf3, Klf5, Klhl29, Klhl31, Klhl40, Klhl41, Klk1, Kras, Ky, Lama2, Lama4, Lamb1, Lamp2, Large1, Lbx1, Ldb3, Lemd2, Lep, Lepr, Leprotl1, Limch1,
Lims2, Lipe, Litchi, Lmbrd1, Lmna, Lmod1, Lmod2, Lmod3, Lncpint, Lpin1, Lpo, Lrrc10, Lrrc25, Ltbp4, Ltn1, Ly6e, Lztr1, Mamstr, Maoa, Map3k1, Map4, Mapk1, Mapk11, Mapk14, Mapk8,
Mapk9, Mapkapk2, Mb, Mbnl1, Mbnl2, Mbnl3, Mcm2, Mcoln1, Mdga2, Mecp2, Med30, Mef2c, Met, Mettl21c, Mgrn1, Micu1, Micu2, Mir208a, Mir214, Mir22, Mlip, Mlx, Mlxip, Mmp2, Mmp9,
Mocs2, Mpp3, Mpzl3, Mrgprd, Mrln, Mrps12, Mrps34, Mstn, mt-Co1, mt-Nd6, mt-Rnr2, mt-Tk, Mterf2, Mtg1, Mtm1, Mtmr14, Mto1, Mtor, Musk, Mybpc2, Mybpc3, Mycn, Myf5, Myh1, Myh10,
Myh11, Myh4, Myh6, Myl2, Mylk, Mylk2, Mylk3, Mylk4, Mymx, Myo5a, Myo6, Myod1, Myoz1, Myoz2, Mypn, Myzap, Naca, Nbea, Ncam2, Ncf1, Ncoa6, Ndn, Ndrg4, Ndufs4, Ndufs6,
Neb, Nebl, Nedd4l, Nek6, Neu1, Nexn, Nfat5, Nfatc3, Ngf, Nhlrc1, Nid1, Nkx2-3, Nkx2-5, Nol3, Nos1, Nos1ap, Nos3, Notch3, Nox1, Npas4, Npl, Npr1, Npr2, Npy1r, Nr1h2,
Nr2f1, Nrg1, Nrp2, Nrtn, Ntsr1, Nxn, Nxnl2, Obscn, Odad2, Olig2, Olr1, Opa3, Or51e1, Orai1, Orm1, Oxct1, P2rx4, P2ry14, P2ry6, Pacsin3, Pard3b, Pask, Pax3, Pax7, Pcdh15,
Pcdha9, Pcmt1, Pdc, Pdcd1, Pde1a, Pde4d, Pdk2, Pdlim3, Pdlim5, Pdss2, Pdxp, Pecam1, Perm1, Pex1, Pex13, Pex5, Pex7, Pfkm, Pik3cg, Pik3r1, Pkn1, Pla2g10, Pla2g5, Plat, Platr4,
Plau, Plaur, Plce1, Plec, Plin5, Pln, Plod1, Plod3, Plpp7, Pmm2, Pmp22, Pnpla2, Pold1, Poldip2, Polg, Pomgnt1, Pomt1, Popdc1, Ppara, Ppard, Pparg, Ppargc1a, Ppargc1b, Ppp1r12b, Ppp1r13l,
Ppp1r14a, Ppp1r3a, Ppp1r3c, Ppp2r5c, Ppp3r1, Ppt1, Ppt2, Prdm4, Prepl, Prkaa1, Prkaa2, Prkab2, Prkag2, Prkca, Prkcq, Prkg1, Prmt7, Prnp, Prrt2, Psap, Psen1, Ptcd1, Ptcd2, Ptchd1, Pten,
Ptgdr, Ptger2, Ptger3, Ptgs1, Ptgs2, Ptk2b, Ptpn11, Ptprm, Pts, Pus1, Pvalb, R3hdml, Raf1, Ralgapa1, Ramp1, Rangrf, Rap1gds1, Rapsn, Rarres2, Rasa1, Rbks, Rbl1, Rbm20, Rbm39, Rbp4,
Rbpj, Rbpms, Rela, Relb, Reln, Rem1, Ren1, Ret, Rfx3, Rgs2, Rims4, Rnf170, Rnf5, Robo4, Rora, Rpgr, Rpl3l, Rps6kb1, Rrad, Rreb1, Rsph9, Rtn2, Runx3, Rxra, Rxrg,
Ryr1, Ryr2, Ryr3, S100a1, Sacs, Sall3, Samd4, Scamp5, Scn1a, Scn3b, Scn4a, Scn5a, Scn8a, Sco2, Scx, Scyl1, Sectm1a, Selenon, Selenos, Serac1, Sfrp2, Sgca, Sgcb, Sgcd, Sgce,
Sgcg, Sh3bp2, Sh3tc1, Shc1, Shroom3, Sik2, Sirt7, Six1, Slc12a6, Slc13a5, Slc18a3, Slc1a4, Slc25a4, Slc26a4, Slc27a1, Slc2a4, Slc2a5, Slc32a1, Slc34a1, Slc39a14, Slc39a8, Slc3a1, Slc4a1, Slc4a7, Slc6a4,
Slc6a5, Slc6a6, Slc6a8, Slc6a9, Slc7a10, Slc7a7, Slc8a1, Sln, Smad6, Smad7, Smarca2, Smarcd3, Sms, Smtn, Smtnl1, Smyd3, Snap25, Snhg15, Socs1, Sod1, Sod2, Sorl1, Sos1, Sox15, Sox2,
Spaar, Speg, Sphk1, Spp1, Sptbn1, Sptbn4, Srl, Srsf10, Srsf5, Sspn, Stac3, Stat1, Steap4, Stim1, Stk11, Stk39, Stmn1, Stmp1, Strada, Strip2, Strit1, Sulf1, Sync, Syne1, Synm,
Sypl2, Syt7, Taf7l, Taok1, Tardbp, Tatdn1, Tbc1d1, Tbc1d25, Tbc1d4, Tbce, Tbx1, Tbx20, Tbx3, Tcap, Tecrl, Terc, Tfap2b, Tgfb1, Tgfb1i1, Tgfbr3, Th, Thbs4, Thra, Thrb, Timp3,
Timp4, Tincr, Tlr3, Tlr4, Tmem11, Tmem182, Tmem70, Tmod1, Tmprss2, Tnf, Tnks, Tnnc1, Tnni3k, Tnnt1, Tnnt2, Tns3, Tor1a, Tph1, Tpm3, Tpp1, Trak1, Trdn, Trex1, Trim29, Trim32,
Trim37, Trim54, Trim72, Trp53bp1, Trpc4, Trpc6, Trpm2, Trpv4, Tshz3, Ttn, Ttpa, Tubb4a, Tulp4, Twist2, Txndc5, Txnip, Txnrd2, Ube3c, Ube4b, Usp14, Uts2r, Uvrag, Vapb, Vav3, Vcl,
Vcp, Vdac3, Vdr, Vegfa, Vgll4, Vim, Vkorc1, Vps16, Vps54, Wars1, Wars2, Wfikkn1, Wfikkn2, Wnt1, Wnt10b, Xiap, Xirp1, Xirp2, Ywhae, Ywhaq, Zdhhc16, Zdhhc9, Zeb1, Zfp106, Zfp235,
Zfp280d, Zfp36, Zfpm2, Zic1, Zmpste24
